microRNA set: positive regulation of catecholamine secretion (GO:0033605)
Species: Rattus norvegicus
Database: miEAA, GO Annotations indirect mature

microRNAs (6):
- rno-miR-29c-3p
- rno-miR-29a-3p
- rno-miR-497-5p
- rno-miR-24-3p
- rno-miR-298-5p
- rno-miR-29b-3p
